Organism: Danio rerio
Source: Alliance of Genome Resources curated wild-type expression
Aspect: zebrafish anatomy

Genes expressed here (3):
- rpl23a (ribosomal protein L23a): (Adult, RNA in situ) PMID:23697888
- rpl36a (ribosomal protein L36A): (Adult, RNA in situ) PMID:23697888
- rpl6 (ribosomal protein L6): (Adult, RNA in situ) PMID:23697888

Structure: epithelial cell of pancreas
Identifier: ZFA:0009045
Synonyms: epithelial cells of pancreas
Parent terms: is a anatomical entity; is a epithelial cell
